Organism: Macaca mulatta
Source: Gene Ontology annotations
Aspect: biological process
Evidence codes: IBA biological aspect of ancestor; IEA electronic annotation

Genes annotated directly (3):
- SULF1 (sulfatase 1): involved in, IEA; IBA
- CXCL17 (C-X-C motif chemokine ligand 17): involved in, IBA; IEA
- SULF2 (sulfatase 2): involved in, IEA; IBA

Genes annotated directly: involved in, IEA (21):
ARNT, ATF4, BRCA1, C3, C3AR1, C5, C5AR1, CCBE1, CYP1B1, EIF2AK3, FLT4, GATA4, HIF1A, HPSE, IL1A, IL1B, IL6, ISL1, NOX1, RELA, RORA

GO term: positive regulation of vascular endothelial growth factor production
Any process that increases or activates the frequency, rate, or extent of production of vascular endothelial growth factor.
Identifier: GO:0010575
Parent terms: is a positive regulation of cytokine production; is a regulation of vascular endothelial growth factor production
Regulates: positively regulates vascular endothelial growth factor production
